PMC4060771-170289.f1.pdf-492-STRADB STRADB
Homo sapiens, Enrichr library Rummagene kinases

Study: PMC4060771
Set type: gene sets mined from supplementary tables of open-access papers
Resource: https://rummagene.com/

Genes (46):
- ARL2 (ARF like GTPase 2)
- ARPC3 (actin related protein 2/3 complex subunit 3)
- ATP5MC2 (ATP synthase membrane subunit c locus 2)
- ATRAID (all-trans retinoic acid induced differentiation factor)
- BIRC6 (baculoviral IAP repeat containing 6)
- CHST3 (carbohydrate sulfotransferase 3)
- CXXC5 (CXXC finger protein 5)
- DELE1 (DAP3 binding cell death enhancer 1)
- DNPH1 (2'-deoxynucleoside 5'-phosphate N-hydrolase 1)
- DPY30 (dpy-30 histone methyltransferase complex regulatory subunit)
- EIF4B (eukaryotic translation initiation factor 4B)
- EXOSC1 (exosome component 1)
- FRAT2 (FRAT regulator of Wnt signaling pathway 2)
- GART (phosphoribosylglycinamide formyltransferase, phosphoribosylglycinamide synthetase, phosphoribosylaminoimidazole synthetase)
- GDF11 (growth differentiation factor 11)
- HSBP1L1 (heat shock factor binding protein 1 like 1)
- HYKK (hydroxylysine kinase)
- JPT1 (Jupiter microtubule associated homolog 1)
- KAT6A (lysine acetyltransferase 6A)
- MAGED1 (MAGE family member D1)
- MARVELD1 (MARVEL domain containing 1)
- MBD4 (methyl-CpG binding domain 4, DNA glycosylase)
- MIPEP (mitochondrial intermediate peptidase)
- NCBP3 (nuclear cap binding subunit 3)
- NIPSNAP2 (nipsnap homolog 2)
- NOA1 (nitric oxide associated 1)
- NOB1 (NIN1 (RPN12) binding protein 1 homolog)
- NTPCR (nucleoside-triphosphatase, cancer-related)
- PREPL (prolyl endopeptidase like)
- PYGL (glycogen phosphorylase L)
- RBCK1 (RANBP2-type and C3HC4-type zinc finger containing 1)
- SCCPDH (saccharopine dehydrogenase (putative))
- SH3BGRL2 (SH3 domain binding glutamate rich protein like 2)
- SLC17A9 (solute carrier family 17 member 9)
- SLC38A10 (solute carrier family 38 member 10)
- SLC39A4 (solute carrier family 39 member 4)
- SMARCD3 (SWI/SNF related BAF chromatin remodeling complex subunit D3)
- TAF1D (TATA-box binding protein associated factor, RNA polymerase I subunit D)
- TBC1D1 (TBC1 domain family member 1)
- TIMM8B (translocase of inner mitochondrial membrane 8 homolog B)
- TMEM18 (transmembrane protein 18)
- TMEM50A (transmembrane protein 50A)
- TPD52L1 (TPD52 like 1)
- WDR4 (WDR4 tRNA N7-guanosine methyltransferase non-catalytic subunit)
- ZFAND2B (zinc finger AN1-type containing 2B)
- ZFP62 (ZFP62 zinc finger protein)
